Organism: Homo sapiens
Source: ChEA3 tissue library, urinary
Content: genes co-expressed with the factor in samples of this tissue

Co-expressed genes (300):
AOPEP, ZNF236, ANKRD30BL, CDK13, TNRC6B, HLA-V, HDAC4, RALGAPA1, RP11-452D2.2, RP11-216M21.1, HERC1, RP11-98J23.1, ZNF407, RREB1, ERC1, ZZEF1, CHD3, LRP1, ASH1L, KMT2C, VPS13D, ZNF609, FBXW7, DOCK1, SLC38A9,
ZFHX3, KDM4C, UBR2, ATAD2B, WDR7, DMXL1, MYCBP2, ATXN1, EXOC6B, SYNE1, TMCO5B, UBR4, SH3PXD2A, SCAPER, EVI5, MYO9A, KAT6A, H4C16, ZFPM2, KRTAP4-16, WDFY3, ARID1B, EML2, PLCB1, ZNF106,
CHD9, ST8SIA1, FAM13B, NBPF19, PTPN20, INO80, CASZ1, MED13L, KDM5A, NBEAL2, UTRN, BNC2, SMG6, PAN3, H4C11, TMEM229B, UBR1, ELOA3P, OBSCN, RP11-293A21.2, EFCAB12, H2BC4, FCHO2, H4C5, CREBBP,
YAF2, SLC30A4, PHF21A, AC024560.3, IKBKB, SETD2, BIRC6, CD300E, TANC1, SMARCA2, KIF16B, FER, DGKA, BCAS3, RP11-176H8.1, CLASP1, ZBTB37, CHD6, MBD5, MAPK9, DENND4A, INSYN2A, ARID2, DNAH1, PLCG2,
SOX5, FOXB2, ZSWIM1, SETBP1, H2AC21, H4C3, DNM1P47, ERCC6L2, LRBA, ZNF460, BAZ2B, NCOA2, FBXL17, NAV3, GJA1P1, EGR3, ATXN7, CLASP2, S1PR3, DDX6, ZNF652, PRCD, MKLN1, NXPE2P1, HECTD1,
RP11-356I18.1, MAP3K4, BRD10, PTCH1, NBPF10, GRK3, H4C8, OR52B5P, ANKRD44, TOGARAM1, H1-3, FGGY, ELF2, RUFY3, MGA, SZT2, CACNA1C, DNAAF9, ARHGAP10, UBR3, RP11-188C12.2, TNRC6C, HOOK3, TRAPPC12, CXXC4,
TPRXL, CCSER2, DEPDC5, MON2, STARD9, LRRTM2, REPS2, TNRC18P1, PPEF2, SLC22A25, H4C2, HERC2P3, TULP4, CIMAP1A, GAPVD1, KATNIP, H2AC6, BLTP1, ZNF471, CARNS1, ZBED6, FNDC9, AFG1L, FAM193A, AMBRA1,
GUSBP9, TRPM7, DIS3L2, SNED1, NIPBL, PCNX1, ABHD17AP9, RP11-848G14.5, CUL9, NFIA, ASAH2B, BBS9, TET2, H2BC8, LARGE1, REV3L, ZNF462, HMBOX1, NOTCH1, PLLP, ERBIN, H1-2, AKAP13, UBXN7, TEP1,
ZNF292, H2BC14, AP000769.1, RABGAP1, CPEB3, ADCY9, PDE4D, ATG2B, USP34, TACC2, MAGI2, PURA, PHLPP1, AIFM3, RORA, SMG1P1, RC3H1, CEP85L, BSNDP1, RELCH, TAS2R41, SACK1F, ITPR1, WDR20, TCF20,
ARHGAP15, ZCCHC2, PCF11, H4C4, POU5F1P5, CTB-159G17.4, PEAK1, CHD2, ANKRD17, POFUT3, KMT2A, PITPNM3, NOTCH3, NBEA, KMT2D, KDM4B, SMG1P4, SACK1C, KRABD5, UBR5, TNRC6A, SRGAP3, OSBPL10, ADCY7, KANSL1,
ZNF233, FBXO9, HR, NRSN1, COL10A1, ZFYVE26, DUOX1, NCOA1, DOP1A, TRBJ2-2, TBCK, ARF1P2, RP11-124L9.2, CACNA1G, ARMH3, FAM228B, USP15, H3C7, AP3B2, RP3-509L4.3, GPR137C, PLXNC1, AC005086.3, PLEKHG6, MAGI3,
RP11-152F13.13, AL513412.1, NUTM2G, TAS2R62P, SDHAP2, FOXP1, ZEB2, SAMD13, INO80D, RP11-705C15.2, ARHGEF11, METTL25, SLMAP, SHANK2, STRN3, WDFY2, LRP6, H2AC20, MROH7, CAPS2, RAB37, TRIP12, GEMIN8P3, JAK2, APC

Transcription factor: TRPS1 (transcriptional repressor GATA binding 1)
